CEP-2563
Homo sapiens, DGIdb

Targets (17):
- FLT3 (fms related receptor tyrosine kinase 3): inhibitor; ChEMBL
- NTRK1 (neurotrophic receptor tyrosine kinase 1): inhibitor; ChEMBL
- NTRK2 (neurotrophic receptor tyrosine kinase 2): inhibitor; ChEMBL
- NTRK3 (neurotrophic receptor tyrosine kinase 3): inhibitor; ChEMBL
- PDGFRB (platelet derived growth factor receptor beta): inhibitor; ChEMBL
- PRKCA (protein kinase C alpha): inhibitor; ChEMBL
- PRKCB (protein kinase C beta): inhibitor; ChEMBL
- PRKCD (protein kinase C delta): inhibitor; ChEMBL
- PRKCE (protein kinase C epsilon): inhibitor; ChEMBL
- PRKCG (protein kinase C gamma): inhibitor; ChEMBL
- PRKCH (protein kinase C eta): inhibitor; ChEMBL
- PRKCI (protein kinase C iota): inhibitor; ChEMBL
- PRKCQ (protein kinase C theta): inhibitor; ChEMBL
- PRKCZ (protein kinase C zeta): inhibitor; ChEMBL
- PRKD1 (protein kinase D1): inhibitor; ChEMBL
- PRKD3 (protein kinase D3): inhibitor; ChEMBL
- RET (ret proto-oncogene): inhibitor; ChEMBL
